# Melanoma, Harding-Passey

Organism: Homo sapiens
Source: DisGeNET, all sources
Class: Neoplastic Process; Experimental Model of Disease

Score 0.3 or more (7):
BRAF CALR IFNB1 PTEN PXN KDM1A KDM4C

UMLS: C0018598
